Transcription factor: NKX6-1 (NK6 homeobox 1)
Species: Homo sapiens
Database: ChEA3 tissue library, all tissues
Content: genes co-expressed with the factor in samples of this tissue

Co-expressed genes (300):
KRASP1, RP11-172F4.2, RP11-382J24.2, PDX1, RP11-566K11.2, RP4-665N4.4, RAC1P4, NKX2-2, MAFA, RP11-288G3.4, FOXA2, PCSK1, RPL5P31, ABCC8, TUBBP9, NTN1, ERO1B, LRRC4C, INS, RP4-799P18.5, RP11-309P22.1, RPL9, HES1, PSMC1P8, MARK1,
NYAP2, HSPA1A, BTF3P13, SCG3, FMN2, CASR, PTCH1, CPE, HADH, SYT13, FAABTP, RPS3AP15, AC105052.1, RP5-1107A17.2, ACVR1C, MTCO3P12, RPL6P8, KLHL1, BEX5, FIGN, HSP90AA1, CADPS, JUN, ASF1B, SLC30A8,
SLC5A7, KIF3A, MT-ATP8, NPTX2, SOX2, RP11-478H16.1, INSM1, RGMA, TUBA1C, GAD2, PFN4, ADCYAP1, FBXO8, LMO4, RPL19P18, NEFL, GCK, GLRA2, KRT40, IRX2, CHCHD3, SCGN, PLCXD3, FABP7, FSTL5,
SLIT1, AC073135.3, GNAS, EID1, AS3MT, PTPRN, NKX6-3, GLP1R, EN2, LRRN3, ENTPD3, SLC51A, SYT7, ESRRG, FKRP, ZBTB8A, NPAS3, G6PC2, INS-IGF2, TVP23A, OPHN1, SUMO2P20, RP11-244N20.7, HEY1, NFIL3,
RP11-208P4.1, REEP1, POU3F4, FOXB1, PTPRN2, FGFBP3, ELAVL4, ZNF70, CXXC4, CIROZ, SPHAR, C1QL2, SCG5, CCT6B, TSPAN2, NNAT, LHX4, LRRTM3, KCNK16, TTC16, CTXN2, DYNC1I2, TMED6, CTD-2518G19.1, SPON1,
RPS4XP18, ATAD2B, MLF1, CHGB, CNTN4, SYT4, TCERG1L, HSPE1, STMN2, C14orf132, KLF2P2, CHRNE, TPSG1, CFC1B, ABAT, RBP1, COX20P1, ANKRD36BP1, CAMLG, MTATP8P2, TMSB10, VWA5B2, SSR4, SULF1, CHGA,
IAPP, EMC3-AS1, MIR9-1HG, TUBAP2, EDN3, GSC, PARM1, CDH22, RPL30, SEC11C, MTATP8P1, RP11-574K11.31, SHISAL2B, EN1, RP1-59B16.1, SALL1, CFC1, HNRNPA1P44, UBTD2, BASP1, PCDHA3, NBEAL1, TUSC3, NR2F2, ZNF428,
ATP6V1G1, DNAJC12, PFKFB2, ST18, AC108925.1, ZCCHC9, ETFB, HTR1B, VANGL2, NEFM, AUTS2, BEX2, EEF1E1P1, DTX4, EIF3LP2, RAC1P2, SUMO2, GRM1, EDNRB, INSC, LY6G5C, PCSK2, RPL41, STMND1, AHI1,
ELAPOR1, ATP6V1G2-DDX39B, SCHIP1, LOXHD1, RBM43, SLC18A3, SYT17, LL0XNC01-131B10.2, QPCT, FOXS1, RAB3C, DPP6, GLRA3, UCN3, RP4-612C19.1, SLC7A8, BBS1, TMEM14A, EPHB2, MTCO3P13, KIF9, RPL37A, TMEM8B, HCRTR2, WNT4,
SLC9A7P1, CTD-2561J22.3, TAS2R50, GDPD2, U2AF1, NELL1, MEIOSIN, NEUROD1, YBX1P1, LYRM2, PNMA2, TCEAL9, NCALD, GTF2IP1, PIGF, FLRT3, EML5, KCNH5, ADRA1D, NAP1L6P, RPL31, HEPACAM2, RP11-153I24.5, FXYD2, MSANTD3-TMEFF1,
PPP2CB, LRRD1, UQCRB, CADM4, ADGRA1, CHAT, CTC-281F24.2, CD200R1L, ATP5MJ, BEX1, RIMBP2, ZNF738, SIM1, ZC2HC1A, RP11-221H10.2, FAM181B, LRCH3, FOXF2, RP11-731J8.1, TUBB2B, SHH, GSTM3P1, CNTN1, ZC3H12D, ITIH5,
RHOQP2, NKX3-2, BRSK2, CNTNAP5, RP5-1099D15.1, KIF21A, IHO1, CNPY1, CFAP107, NUDT10, FFAR1, HOXD13, ING4, TCEAL7, CNTFR, CMC2, RP13-258O15.1, COMMD6, EBF1, PRLHR, BEX3, NELL2, RRAGD, RP11-62H7.2, POU3F2
